MHC CLASS II DEFICIENCY 3
Rattus norvegicus, Rat Genome Database disease ontology annotations

This disease is a rare autosomal recessive immunodeficiency characterized by the onset of recurrent and persistent infections from birth. Infectious agents include bacteria, viruses, fungi, and protozoa, usually affecting the respiratory and gastrointestinal tract. Laboratory studies show decreased CD4+ T cells, hypogammaglobulinemia, an inverted CD4:CD8 ratio, and absence of MHC type II antigens (HLA-DR, -DQ, and -DP) on the surface of antigen-presenting cells.

Identifier: DOID:9008744
Synonyms: BARE LYMPHOCYTE SYNDROME, TYPE II, COMPLEMENTATION GROUP C; MHC2D3
Parent terms: is a MHC class II deficiency
Evidence codes: ISO sequence orthology

Genes annotated directly (2):
- Rfx5 (regulatory factor X5): ISO from OMIM; ISO from ClinVar PMID:10079298
- Rfxank (regulatory factor X-associated ankyrin-containing protein): ISO from ClinVar PMID:25741868
